Relations of Homo sapiens SLC7A7 in curated interaction databases, through Pathway Commons

SLC7A7 interacts with CIT (BioGRID) [PMID 31586073]; NEDD4L (BioGRID) [PMID 19664597]; SLC3A2 (BioGRID/HPRD) [PMID 9829974, 9878049].
SLC7A7 is in a complex with SLC3A2 (IntAct) [PMID 9878049, 11311135, 14681455, 23940088, 36830670].